Phenotype: Astrocytoma
Species: Homo sapiens
Database: Human Phenotype Ontology gene annotations
Description: Astrocytoma is a neoplasm of the central nervous system derived from astrocytes. Astrocytes are a type of glial cell, and thus astrocytoma is a subtype of glioma.
Identifier: HP:0009592
Parent terms: is a Glioma; is a Abnormal astrocyte morphology
Child terms with annotated genes: Subependymal giant-cell astrocytoma (3); Pilocytic astrocytoma (1); Pleomorphic xanthoastrocytoma (1)

Genes with this phenotype in their diseases (25):
- APC (APC regulator of Wnt signaling pathway): Attenuated familial adenomatous polyposis (ORPHA:220460, occasional); familial adenomatous polyposis 1 (OMIM:175100); Familial adenomatous polyposis (ORPHA:733, very rare)
- APC2 (APC regulator of Wnt signaling pathway 2): Sotos syndrome (ORPHA:821, very rare)
- BRCA2 (BRCA2 DNA repair associated): high grade glioma (OMIM:613029, 2/28)
- CCM2 (CCM2 scaffold protein): Familial cerebral cavernous malformation (ORPHA:221061, very rare)
- CDKN2A (cyclin dependent kinase inhibitor 2A): melanoma and neural system tumor syndrome (OMIM:155755); Li-Fraumeni syndrome (ORPHA:524, occasional)
- CHEK2 (checkpoint kinase 2): Li-Fraumeni syndrome (ORPHA:524, occasional)
- ERBB2 (erb-b2 receptor tyrosine kinase 2): glioma susceptibility 1 (OMIM:137800)
- FGFR1 (fibroblast growth factor receptor 1): encephalocraniocutaneous lipomatosis (OMIM:613001, 2/5)
- IDH1 (isocitrate dehydrogenase (NADP(+)) 1): glioma susceptibility 1 (OMIM:137800); Maffucci syndrome (ORPHA:163634, occasional)
- IDH2 (isocitrate dehydrogenase (NADP(+)) 2): Maffucci syndrome (ORPHA:163634, occasional)
- IFNG (interferon gamma): tuberous sclerosis 2 (OMIM:613254)
- KRIT1 (KRIT1 ankyrin repeat containing): Familial cerebral cavernous malformation (ORPHA:221061, very rare)
- MDM2 (MDM2 proto-oncogene): Li-Fraumeni syndrome (ORPHA:524, occasional)
- MLH1 (mutL homolog 1): mismatch repair cancer syndrome 1 (OMIM:276300, 11/13)
- MSH3 (mutS homolog 3): familial adenomatous polyposis 4 (OMIM:617100, 1/4); MSH3-related polyposis (ORPHA:480536, frequent)
- MSH6 (mutS homolog 6): mismatch repair cancer syndrome 3 (OMIM:619097, 1/2)
- NF1 (neurofibromin 1): neurofibromatosis type 1 (OMIM:162200, 2/137)
- NF2 (NF2, moesin-ezrin-radixin like (MERLIN) tumor suppressor): Full NF2-related schwannomatosis (ORPHA:637, very rare); NF2-related schwannomatosis (OMIM:101000, 1/63)
- NSD1 (nuclear receptor binding SET domain protein 1): Sotos syndrome (ORPHA:821, very rare)
- PDCD10 (programmed cell death 10): Familial cerebral cavernous malformation (ORPHA:221061, very rare)
- PIK3CA (phosphatidylinositol-4,5-bisphosphate 3-kinase catalytic subunit alpha): Familial cerebral cavernous malformation (ORPHA:221061, very rare)
- PMS2 (PMS1 homolog 2, mismatch repair system component): mismatch repair cancer syndrome 4 (OMIM:619101, 1/3)
- TP53 (tumor protein p53): glioma susceptibility 1 (OMIM:137800); Li-Fraumeni syndrome (ORPHA:524, occasional)
- TSC1 (TSC complex subunit 1): tuberous sclerosis 1 (OMIM:191100)
- TSC2 (TSC complex subunit 2): tuberous sclerosis 2 (OMIM:613254)
